# PMC7981899 F1

Organism: Homo sapiens
Source: Enrichr library PFOCR Pathways 2023
Set type: genes read from a pathway figure of a published paper
Resource: https://pfocr.wikipathways.org/

Genes (18):
ABL1, CCL19, CCL19-PS1, CCL25, CCR7, CCR9, CXCL12, CXCR3, GM12407, GM21104, GM2564, MMP9, MYC, NOTCH1, RAC1, SRC, STAT3, ZAP70

Study: PMC7981899
